Peroxisome proliferator-activated receptor alpha (PPARA)
Therapeutic Target Database, successful target

Gene: PPARA
Synonyms: Peroxisome proliferater-activated receptor alpha; PPARalpha; PPAR-alpha; PPAR; Nuclear receptor subfamily 1 group C member 1; NR1C1
Class: Nuclear hormone receptor
Function: Key regulator of lipid metabolism. Activated by the endogenous ligand 1-palmitoyl-2-oleoyl-sn-glycerol-3-phosphocholine (16:0/18:1-GPC). Activated by oleylethanolamide, a naturally occurring lipid that regulates satiety. Receptor for peroxisome proliferators such as hypolipidemic drugs and fatty acids. Regulates the peroxisomal beta-oxidation pathway of fatty acids. Functions as transcription activator for the ACOX1 and P450 genes. Transactivation activity requires heterodimerization with RXRA and is antagonized by NR2C2. May be required for the propagation of clock information to metabolic pathways regulated by PER2. Ligand-activated transcription factor.

Drugs by highest clinical status
Approved: Bezafibrate (agonist); Pemafibrate (agonist); Fenofibrate (agonist); Ciprofibrate (agonist); Lobeglitazone (agonist)
Phase 3: Ragaglitazar (modulator); CS-038 (modulator); TESAGLITAZAR (modulator); GFT-505 (modulator); MURAGLITAZAR (modulator); ZYH-1 (modulator); Imiglitazar (modulator)
Phase 2: LY-518674 (agonist); GFT14 (agonist); ZYH7; Naveglitazar (modulator); ONO-5129 (modulator)
Phase 1: CDT-fenofibrate (agonist); AVE0897 (agonist); TPST-1120; Oxeglitazar (modulator); GW-409544 (modulator)
Patented: PMID25416646-Compound-Figure5-H (agonist); Flavonoid derivative 8 (agonist); PMID25416646-Compound-Figure5-A (agonist)
Discontinued in Phase 3: Aleglitazar (agonist)
Discontinued in Phase 2: NS-220 (agonist); KRP-101 (agonist); BM-17.0744 (activator); AVE-8134 (agonist); KRP-297 (modulator); Reglixane (modulator); AVE-0847 (modulator); Sodelglitazar (agonist); Indeglitazar (agonist); GSK-677954 (agonist)
Discontinued in Phase 1: AR-H049020 (agonist); LG-101280 (modulator); DRF 10945 (agonist); MP-136 (agonist); E-3030 (modulator); LY-929 (agonist)
Preclinical: MC-3001 (agonist); PIRINIXIC ACID (inhibitor); Romazarit (modulator); MC-3002 (modulator)
Terminated: CS-207 (agonist); KRP-105 (agonist); BVT-142 (agonist); Sipoglitazar (modulator); CS-204 (agonist)
Investigative: GW7647 (agonist); CP-775146 (agonist); GSK-9578 (inhibitor); Fibrates (agonist); BMS-687453 (inhibitor); pristanic acid (agonist); eicosatetranoic acid (agonist); 8S-HETE (agonist); LL-6531 (modulator); Deoxy-Bigchap (inhibitor); (E)-4-(3,5-dimethoxystyryl)phenol (agonist); AD-5061 (agonist); GW-2331 (modulator); TZD18 (agonist); (9Z,12E)-12-nitrooctadeca-9,12-dienoic acid (inhibitor); reglitazar (agonist); DRF 2519 (agonist); (E)-12-Nitrooctadec-12-enoic Acid (inhibitor); (E)-13-Nitrooctadec-12-enoic Acid (inhibitor); ZY H2 (modulator); LY-465608 (agonist); DB-900 (agonist); L-796449 (inhibitor); L-165461 (inhibitor); N-oleoylethanolamide (agonist)
